Organism: Homo sapiens
Source: Human Protein Atlas

Genes (18):
ADAM15, ADAMTS14, ADAMTS2, MMP1, MMP10, MMP11, MMP13, MMP16, MMP19, MMP2, MMP26, MMP27, MMP3, MMP7, MMP8, MMP9, PEPD, PRTN3

Gene class: Collagen degradation
